ZNF705E (zinc finger protein 705E, pseudogene)
Homo sapiens, ChEA3 tissue library, circulatory

Content: genes co-expressed with the factor in samples of this tissue

Co-expressed genes (300):
PLAC8L1 HLA-DOB TIGD4 VWA3A ATF4 LRIT3 ETV7 ENDOU CMTR1 RP11-113K21.3 RP11-55J15.2 SLC10A5 TEKT1 NOXRED1 SP6 UNC5CL AMH NHLH1 MIPEPP3 HERC6 MC5R SMIM23 RIGI GJB4 RRH
NXF5 IFIT3 METAP1D PRSS3P4 PATL1 FCF1P2 CMPK2 SLC25A28 AC068134.10 RSAD2 NLRP9 UBE2FP3 GUCA1B KCMF1 FAM194C FBXO39 SNAPC1 HPX RP11-6L6.2 CDC42EP1 RPS20P23 SRMS TRPM1 EPHA8 MX1
TECTA DASS-161H22.6 HELZ2 IFNA20P IFIT5 EPSTI1 TRIM14 XKR7 ZRSR2P1 USP18 CLASRP GNG3 DDN CEACAM20 ATP2B3 OR2K2 IFIT1 IFIH1 SMTNL1 REM2 OVGP1 GAL3ST1 DDX60 FAM24B SAMD9
OAS3 SLC8A2 OAS2 SHLD3 HSD3B2 IFITM1 IFI6 HERC5 ERAS OGFR SLC5A11 ACR NOL10 AC016831.6 RTP4 PRR22 DTX3L MAJIN ABCB11 PRPS1P2 GPATCH1 ZNF296 TAL2 TDRD7 SYCE2
NEURL3 SPMIP4 SP110 PNPT1 DFFBP1 TWNK RP11-2C24.5 PARP9 OR7E115P HSD17B3 HSPA9 NLGN3 BNIP5 JHY OASL RSPH4A ISG15 USP36 OOSP1 SQSTM1 NPBWR1 ALKBH1 RP4-641G12.3 MX2 DCLRE1CP1
TEKT5 DDX60L MIA-RAB4B DHX37 RP11-476C8.2 AOC2 RP11-1277A3.2 BATF2 OAS1 CDV3 TAP2 NSUN2 GPR142 PALB2 CTRB1 POLR3C RP11-564D11.3 C16orf96 SHFL AMOTL2 RNF114 TMIE PISD ASS1P12 IFI16
RNF148 FOSL1 C19orf18 LY6G6C CCNB3 DPY19L2P5 EPHA2 DDX31 ULK4P3 DHX58 ERN1 ARTN CLDN6 DNM1P34 XXBAC-B444P24.10 MATN1 PTBP1 FAM90A25P YRDC TRIM25 OR10J3 CUZD1 ULK4P1 AC017079.3 LY6E
RP1-102E24.6 IFIT2 SH2D4B STX1A SPATS2L ADAR CYP21A1P LRRC59 DGCR8 DNM1P33 RRN3 RAD21L1 TAP1 WDR75 DNAJC11 PYY RP11-51F16.9 ACSM4 CTRB2 ASPRV1 UBE2FP1 TRIM26 ATXN1L IRF7 PES1
RP11-1167A19.6 RP11-73B2.6 CHRFAM7A TRIM64B GNAT1 GDF15 SLC6A13 ZNFX1 GJB5 N4BP1 FNDC8 DRICH1 OR52M1 MAGOH2P PALM2AKAP2 AQP8 UBE2D2 OLIG2 BEST4 TAF7L LMAN1L WDR45B RP11-1319K7.1 RP11-195E2.2 NOL11
BANF1P2 BRAP ACIN1 AKAP3 UBQLNL GMEB2 PARP10 RP11-1348G14.6 CNTF CYP1A1 OR52N4 RNPS1 ZNF256 SLC12A7 NOP14 RP4-559A3.7 NR1D1 XPO5 POLDIP2 SURF6 RNF133 PML RAD23BP3 KLRG2 STRN4
HSF5 RFPL3S ANO7L1 ATE1OSP PRDM4 FUT7 YY1AP1 AJUBA AIMP2 DKC1 PHC2 ZNF311 RP11-466G12.3 ZNF598 AC018892.9 MTCO2P1 PPAN-P2RY11 ZNF354A ATP6V1G2-DDX39B OR52K3P TMEM62 CPO RP4-713B5.2 SMCO2 SART1
GTPBP4 EIF2AK2 TRIM22 PARP12 VPS37C CFAP77 ZNF777 SRP68 MROH8 TRIM21 FOXA3 RP11-241K18.2 KRT10-AS1 FAM209A RP5-1055C14.6 SHISA5 GET4 RP11-530A18.1 FUCA1P1 SLC3A2 ARL14 MAIP1 ZSCAN21 STAT1 AC073135.8
